Organism: Homo sapiens
Source: Human Reference Atlas ASCT+B tables
Organ: trachea

Gene markers (8):
- ELF3 (E74 like ETS transcription factor 3)
- KRT5 (keratin 5)
- TSPAN1 (tetraspanin 1)
- CDH1 (cadherin 1)
- FXYD3 (FXYD domain containing ion transport regulator 3)
- NGFR (nerve growth factor receptor)
- EPCAM (epithelial cell adhesion molecule)
- TP63 (tumor protein p63)

Protein markers (5):
- KRT5 (keratin 5)
- NGFR (nerve growth factor receptor)
- TP63 (tumor protein p63)
- CDH1 (cadherin 1)
- TRPC6 (transient receptor potential cation channel subfamily C member 6)

Cell type: basal cell of epithelium of trachea, trachea
Located in: tracheal epithelium
